respiratory electron transport chain (GO:0022904)
Caenorhabditis elegans, WormEnrichr library GO Biological Process AutoRIF

Set type: genes linked to the term through PubMed papers that mention both

Genes (40):
- nhr-49 (NR LBD domain-containing protein;Nuclear hormone receptor family member nhr-49)
- cox-4 (Cytochrome c oxidase subunit 4)
- daf-16 (Forkhead box protein O)
- sft-1 (SURF1-like protein)
- wah-1 (Pyr_redox_2 domain-containing protein)
- bec-1 (Beclin homolog)
- nuaf-3 (NADH dehydrogenase)
- gpd-3 (Glyceraldehyde-3-phosphate dehydrogenase 3)
- gcn-2 (Eukaryotic translation initiation factor 2-alpha kinase gcn-2)
- eat-2 (Neuronal acetylcholine receptor subunit eat-2)
- lpd-3 (Bridge-like lipid transfer protein family member 1 C-terminal domain-containing protein)
- oxa-1 (Membrane insertase YidC/Oxa/ALB C-terminal domain-containing protein)
- fzo-1 (Transmembrane GTPase fzo-1)
- nuo-1 (NADH dehydrogenase)
- nuo-6 (NADH dehydrogenase)
- clk-1 (NADPH-dependent 3-demethoxyubiquinone 3-hydroxylase, mitochondrial)
- frh-1 (Frataxin, mitochondrial)
- mif-3 (MIF-like protein mif-3)
- cox-5A (Cytochrome c oxidase subunit 5A, mitochondrial)
- mev-1 (Succinate dehydrogenase cytochrome b560 subunit, mitochondrial)
- nuaf-1 (putative complex I intermediate-associated protein 30, mitochondrial)
- rrf-1 (RNA-directed RNA polymerase)
- sdhb-1 (Succinate dehydrogenase)
- pdr-1 (E3 ubiquitin-protein ligase parkin;RBR-type E3 ubiquitin transferase;Ubiquitin-like domain-containing protein)
- acs-2 (Medium-chain acyl-CoA ligase ACSF2, mitochondrial)
- isp-1 (Cytochrome b-c1 complex subunit Rieske, mitochondrial)
- K07C5.2 (NADP-dependent oxidoreductase domain-containing protein)
- CYTB (cytochrome b)
- acdh-12 (Very long-chain specific acyl-CoA dehydrogenase, mitochondrial)
- aak-2 (5'-AMP-activated protein kinase catalytic subunit alpha-2)
- atp-2 (ATP synthase subunit beta, mitochondrial)
- skn-1 (BZIP domain-containing protein;Protein skinhead-1)
- gas-1 (putative NADH dehydrogenase)
- daf-2 (Insulin-like receptor subunit beta;Protein kinase domain-containing protein;receptor protein-tyrosine kinase)
- rad-8 (Reticulon-4-interacting protein 1, mitochondrial)
- rsks-1 (Ribosomal protein S6 kinase beta)
- icl-1 (Malate synthase)
- sir-2.1 (NAD-dependent protein deacetylase sir-2.1)
- hif-1 (Hypoxia-inducible factor 1;PAS domain-containing protein)
- gst-14 (glutathione transferase)
